Organism: Drosophila melanogaster
Source: miRecords validated targets

Validated targets (2):
- CrebA (Cyclic-AMP response element binding protein A): PMID 15943864
- ttk (tramtrack): PMID 15943864

microRNA: dme-miR-92b
